kainate selective glutamate receptor complex (GO:0032983)
Homo sapiens, miEAA, GO Annotations indirect mature

microRNAs (99):
- hsa-let-7f-2-3p
- hsa-miR-101-3p
- hsa-miR-1185-1-3p
- hsa-miR-1185-2-3p
- hsa-miR-1226-3p
- hsa-miR-1228-3p
- hsa-miR-1238-3p
- hsa-miR-1255b-2-3p
- hsa-miR-126-5p
- hsa-miR-1277-5p
- hsa-miR-1278
- hsa-miR-1303
- hsa-miR-144-3p
- hsa-miR-186-5p
- hsa-miR-190a-3p
- hsa-miR-196a-5p
- hsa-miR-26b-5p
- hsa-miR-3122
- hsa-miR-3123
- hsa-miR-3140-3p
- hsa-miR-3177-5p
- hsa-miR-3201
- hsa-miR-329-3p
- hsa-miR-335-5p
- hsa-miR-338-3p
- hsa-miR-339-5p
- hsa-miR-362-3p
- hsa-miR-365a-5p
- hsa-miR-365b-5p
- hsa-miR-3675-5p
- hsa-miR-3686
- hsa-miR-3692-5p
- hsa-miR-3913-5p
- hsa-miR-3925-5p
- hsa-miR-4421
- hsa-miR-448
- hsa-miR-450a-1-3p
- hsa-miR-450b-3p
- hsa-miR-4511
- hsa-miR-4652-3p
- hsa-miR-4659a-3p
- hsa-miR-4659b-3p
- hsa-miR-4666a-5p
- hsa-miR-4686
- hsa-miR-4691-5p
- hsa-miR-4731-5p
- hsa-miR-4743-3p
- hsa-miR-4775
- hsa-miR-4778-3p
- hsa-miR-4791
- hsa-miR-4795-3p
- hsa-miR-493-5p
- hsa-miR-5002-5p
- hsa-miR-5011-5p
- hsa-miR-5089-5p
- hsa-miR-5193
- hsa-miR-548ae-3p
- hsa-miR-548ah-3p
- hsa-miR-548aj-3p
- hsa-miR-548am-3p
- hsa-miR-548aq-3p
- hsa-miR-548b-3p
- hsa-miR-548j-3p
- hsa-miR-548x-3p
- hsa-miR-5581-3p
- hsa-miR-5582-3p
- hsa-miR-5589-5p
- hsa-miR-5699-3p
- hsa-miR-586
- hsa-miR-590-3p
- hsa-miR-6071
- hsa-miR-617
- hsa-miR-634
- hsa-miR-6513-5p
- hsa-miR-670-3p
- hsa-miR-670-5p
- hsa-miR-6728-3p
- hsa-miR-6728-5p
- hsa-miR-6748-3p
- hsa-miR-6749-3p
- hsa-miR-6751-5p
- hsa-miR-6752-5p
- hsa-miR-6757-3p
- hsa-miR-6773-3p
- hsa-miR-6780a-3p
- hsa-miR-6792-3p
- hsa-miR-6803-5p
- hsa-miR-6835-5p
- hsa-miR-6842-5p
- hsa-miR-6875-3p
- hsa-miR-6881-3p
- hsa-miR-6890-5p
- hsa-miR-7110-5p
- hsa-miR-7111-3p
- hsa-miR-769-3p
- hsa-miR-8064
- hsa-miR-8485
- hsa-miR-887-5p
- hsa-miR-93-3p
